Transcription factor: NFXL1 (nuclear transcription factor, X-box binding like 1)
Species: Homo sapiens
Database: ChEA3 tissue library, breast
Content: genes co-expressed with the factor in samples of this tissue

Co-expressed genes (300):
ABCE1, SELENOI, DDX21, IPO7, SRP72, WDR43, PRMT3, FASTKD2, DHX15, SMARCAD1, POLR1B, NUP58, PDS5A, LRPPRC, CEBPZ, ZNF770, PPAT, EPRS1, CAMSAP2, AHCTF1, HEATR1, NOC3L, ETF1, USO1, UBQLN1,
URB2, LARP4, DDX20, ZUP1, POLR3B, IARS1, TRMT11, MTMR6, MRPL19, LTN1, NCKAP1, SDAD1, LRRC40, TRUB1, ASCC3, NUP205, PSMD14, SMARCA5, PGM2, GRSF1, TXLNG, HSPD1, FBXO28, FAR1, ABRAXAS2,
METAP1, UTP15, TARS1, NOL10, GRPEL2, ELP1, NUP54, NAA15, DDX1, PDSS1, PI4K2B, COPB1, TFB2M, WDR3, PRPF40A, OTUD4, SMAD5, CCT4, BMS1, MBLAC2, RARS1, XPO4, RBM12, NUP153, TTC27,
OBI1, ZMYM1, ZNF146, DCUN1D4, UCHL5, ALG2, MCMBP, G3BP2, SPRTN, HSPA9, DHX9, RPRD1A, GEMIN5, MAPK6, UBE3C, CHUK, RP5-862P8.2, PTPN11, G3BP1, SPCS3, GUF1, WASHC4, ARL5B, RBM27, SEC24A,
RNF6, PARG, MIB1, ATAD1, PALB2, DNA2, ASXL2, GFM2, NIPA2, DHX32, NOLC1, PAQR3, TAF4B, GTPBP4, MFAP3, HOMER1, ASNSD1, CUL2, OSBPL11, PKN2, ABCB7, TOPBP1, TXNDC9, AFG3L2, CCT8,
ANAPC1, NUDCD1, MTHFD2, CLOCK, MMADHC, SLC7A1, UBA6, RRM1, XPO5, DESI2, SUPT16H, NIPAL1, CKAP5, IMMT, RTTN, TAF1B, NCBP1, HSF2, TMEM33, AASDHPPT, GALNT3, ICE1, SASS6, KIF23, PUS7,
UBE2K, COPS2, PRKCI, PPP4R1, GART, LRP8, PHKA1, CHAC2, DCUN1D5, SPAG1, AQR, CD2AP, SYNCRIP, WDHD1, WDCP, NDC1, OLA1, XRCC5, TRIP12, ZFR, EFL1, TFAM, TCP1, PEX3, UBA2,
IDE, CCNT1, NAF1, RAN, ZBTB6, ADSS2, FUBP1, RLIG1, HNRNPR, NPM1, CDC23, WAPL, SOCS4, HBS1L, TRMT10A, RAD51AP1, FAM91A1, CTPS1, YRDC, BBS7, GLMN, MSANTD4, POP1, MTIF2, YTHDC2,
WDR36, RNGTT, FASTKD3, XPOT, CCT5, SERBP1, CSTF3, CLINT1, NEDD1, AP1AR, RAD18, ATP11B, RP11-717K11.2, SLC25A32, ACTR2, CUL5, PAICS, CANX, GTF3C3, FASTKD1, PIK3C2A, CSE1L, FZD6, STRN, NOL11,
RWDD4, NAA50, ADNP2, FANCM, EFR3A, CSNK2A1, ABCB10, ARHGAP11A, SLC39A10, SLC30A6, CSNK1G3, EIF2S1, EIF1AX, KLHL11, PLK4, AL109923.1, NAA25, ECPAS, LTV1, CIP2A, TRMT10C, LIG4, SRPK1, ITCH, API5,
AKAP11, MSH2, FIGNL1, POLR2B, ARK2N, GLRX3, TMED7-TICAM2, CCNJ, TMED7, RAB10, KIF14, ATF1, GFPT1, SSB, MARS2, NSUN2, PRMT5, RB1, FAM169A, FAF2, DDX3X, NUP50, RINT1, CAND1, CDC73,
SEC23B, U2SURP, NUCLEOLIN, NOP58, ETAA1, KIF21A, RNMT, RANBP2, XPO1, FBXO30, TIPRL, MTHFD1L, CMTR2, RMP64, NUP133, CAB39, SLC35F2, ILF2, PRKAB2, SPTLC1, SMIM13, TNPO1, MAP3K7, MSH6, TIGD2
